Organism: Homo sapiens
Source: Harmonizome dataset CTD Gene-Disease Associations
Set type: disease
Association: gene-disease associations by manual literature curation
Measurement: association by literature curation

Genes (167):
CASP3, BCL2, CYP3A4, TNF, IL6, FOS, CCL2, IL1B, BAX, RELA, SLC22A2, SLC22A7, ICAM1, TP53, CASP8, ABCB11, IFNG, UGT1A1, VEGFA, CFLAR, DDIT3, ABCB1, JUN, SOD2, CAT,
NOS2, NFKB1, NFKBIA, TGFB1, BCL2L1, GADD45A, CALCA, CYP2D6, VCAM1, ABCC2, HMOX1, NPY, PTGS2, FAS, MYC, IL10, GSTP1, MAPK3, AGT, NR1I2, GFAP, ABCC4, MAPK1, CXCL8, MMP9,
ALB, COL3A1, CYP2C9, BAK1, IL2, CASP9, TNFSF10, CYP2C8, CCND1, NOS3, MMP2, CASP1, CCNB1, REN, PRL, FN1, THBS1, PPP1R1B, STAT3, CYP1A2, ABCC3, CDKN1A, CYP3A5, MPO, S100A4,
XIAP, ALDH1A1, CASP7, HRH1, GAMT, CDKN1B, PARP1, SLC22A1, S100A11, TAGLN, AIFM1, BID, SLC22A8, COL1A1, SLC22A6, GSTA2, AVP, RB1, F2, IGFBP5, CDK2, AKT1, SELL, HSD11B1, SERPINE1,
PLA2G4A, EGR1, GSTT1, ANXA4, PECAM1, CAPN2, PLAT, IGF1, CYP2C19, CXCL1, CLU, NPPA, FGF2, MARCKS, SPP1, CYP2E1, TGFB2, CYP1A1, CD8A, DCXR, IL4, ADORA3, IRF9, DUSP1, SERPINB2,
F3, IL12A, NR3C1, LCN2, C3, CALB1, CCL3, CCNA2, TNFRSF10B, GSTM1, CYCS, LCK, NR1I3, CP, FMOD, FOSB, IL12B, MAPK14, PIP4K2A, COL6A3, YWHAE, SPARC, VCAN, TNFRSF1A, GPX1,
ABCC1, PDGFB, CCL5, CRP, TJP3, PER1, EGFL6, CCN2, EPO, APAF1, COL18A1, GSK3B, EPHX2, BBC3, CTNNB1, FCGR2B, GABRD

Set: Vertigo
An abnormal sensation of spinning while the body is actually stationary. (Human Phenotype Ontology, HP_0002321)
Link: http://ctdbase.org/detail.go?type=disease&acc=MESH:D014717
